# TG(20:3(5Z,8Z,11Z)/24:1(15Z)/22:5(4Z,7Z,10Z,13Z,16Z))

Organism: Homo sapiens
Source: Harmonizome dataset HMDB Metabolites of Enzymes
Set type: metabolite
Association: protein-metabolite associations by manual literature curation
Measurement: association by literature curation

Genes (34):
APOA1, APOA4, APOA5, APOB, APOC3, APOE, CD36, CEL, CES1, CETP, CPT1A, CPT1B, CPT2, DGAT1, DGAT2, LIPA, LIPC, LIPE, LIPF, LIPG, LPL, MGLL, MOGAT1, MOGAT2, MOGAT3,
MTTP, P4HB, PLB1, PNLIP, PNLIPRP1, PNLIPRP2, PNPLA3, PNPLA4, SLC27A1

Link: http://www.hmdb.ca/metabolites/HMDB51131
